Gene group: Ferrochelatases (FECH)
Species: Drosophila melanogaster
Database: FlyBase gene groups
Identifier: FBgg0000828
Parent terms: subgroup of Lyases (LYA)

Members (1):
- FeCH (Ferrochelatase)
